# thin diaphragm muscle

Organism: Mus musculus
Source: Mouse Genome Informatics, Mammalian Phenotype annotations of single-gene genotypes

reduced thickness of the diaphragm muscle

Genes whose perturbation gives this phenotype (27):
- Adam19 (ADAM metallopeptidase domain 19): Adam19<tm1Asf>/Adam19<tm1Asf> PMID:14975714
- Barx2 (BarH-like homeobox 2): Barx2<tm1Rsd>/Barx2<tm1Rsd> PMID:22076929
- Cacna1s (calcium channel, voltage-dependent, L type, alpha 1S subunit): Cacna1s<mdg>/Cacna1s<mdg> PMID:14300095
- Chat (choline O-acetyltransferase): Chat<tm1.1Jrs>/Chat<tm1.1Jrs> PMID:12441053
- Chrng (cholinergic receptor, nicotinic, gamma polypeptide): Chrng<tm2(Chrne)Vwi>/Chrng<tm2(Chrne)Vwi> PMID:21305030
- Des (desmin): Des<tm1Cba>/Des<tm1Cba> PMID:8626040
- Dnase2a (deoxyribonuclease II alpha): Dnase2a<tm1Aea>/Dnase2a<tm1Aea> PMID:12181746
- Dock1 (dedicator of cytokinesis 1): Dock1<tm1Jfco>/Dock1<tm1Jfco> PMID:18820033
- Ecel1 (endothelin converting enzyme-like 1): Ecel1<tm1Hiki>/Ecel1<tm1Hiki> PMID:20484637
- Fgfrl1 (fibroblast growth factor receptor-like 1): Fgfrl1<tm1True>/Fgfrl1<tm1True> PMID:17986259
- Ilf3 (interleukin enhancer binding factor 3): Ilf3<tm1Pnk>/Ilf3<tm1Pnk> PMID:15746098
- Lmnb1 (lamin B1): Lmnb1<tm1Yxz>/Lmnb1<tm1Yxz> PMID:22116031
- Met (met proto-oncogene, receptor tyrosine kinase): Met<tm1Cbm>/Met<tm1Cbm> PMID:12388344
- Mnx1 (motor neuron and pancreas homeobox 1): Mnx1<tm1Tmj>/Mnx1<tm1Tmj> PMID:10482234; Mnx1<tm2Tmj>/Mnx1<tm2Tmj> PMID:10482234; Mnx1<tm3Tmj>/Mnx1<tm3Tmj> PMID:10482234
- Musk (muscle, skeletal, receptor tyrosine kinase): Musk<tm1.1Vwi>/Musk<tm2Vwi> PMID:18718936
- Myh10 (myosin, heavy polypeptide 10, non-muscle): Myh10<tm3.1Rsad>/Myh10<+> PMID:24825879
- Myog (myogenin): Myog<tm1Whk>/Myog<tm1Whk> PMID:8393145; Myog<tm1Whk>/Myog<tm1Whk> PMID:10696067
- Nrg1 (neuregulin 1): Nrg1<tm1Lwr>/Nrg1<tm1Lwr> PMID:10707974
- Pax3 (paired box 3): Pax3<tm1(cre)Joe>/Pax3<tm1(cre)Joe> PMID:18483623
- Pax7 (paired box 7): Pax7<tm1Pgr>/Pax7<tm1Pgr> PMID:11030621
- Pls3 (plastin 3 (T-isoform)): Pls3<em1Bult>/Pls3<em1Bult> PMID:37751738; Pls3<em1Bult>/Y PMID:37751738
- Six1 (sine oculis-related homeobox 1): Six1<tm1Mair>/Six1<tm1Mair> PMID:12668636
- Slit3 (slit guidance ligand 3): Slit3<tm1Dor>/Slit3<tm1Dor> PMID:12702769; Slit3<tm1.1Dor>/Slit3<tm1.1Dor> PMID:12702769
- Snap25 (synaptosomal-associated protein 25): Snap25<tm1Mcw>/Snap25<tm1Mcw> PMID:11753414
- Stac3 (SH3 and cysteine rich domain 3): Stac3<tm1a(KOMP)Wtsi>/Stac3<tm1a(KOMP)Wtsi> PMID:23626854; Stac3<tm1a(KOMP)Wtsi>/Stac3<tm1a(KOMP)Wtsi> PMID:23818578
- Tnnt3 (troponin T3, skeletal, fast): Tnnt3<tm2a(KOMP)Wtsi>/Tnnt3<tm2a(KOMP)Wtsi> PMID:23775847
- Zfpm2 (zinc finger protein, multitype 2): Zfpm2<lil>/Zfpm2<lil> PMID:16103912

Identifier: MP:0000761
Parent terms: is a abnormal diaphragm morphology
